CLIC4 (Homo sapiens): relations recorded in curated interaction databases

CLIC4 interacts with AACS (BioGRID) [PMID 35831314]; ACADS (BioGRID) [PMID 26344197]; ACO2 (BioGRID) [PMID 31536960]; ACTB (HPRD) [PMID 11563969]; ADA (BioGRID) [PMID 31536960]; ADISSP (BioGRID) [PMID 35831314]; ALDH4A1 (BioGRID) [PMID 31536960]; ARCN1 (BioGRID) [PMID 31536960]; BAP1 (BioGRID) [PMID 35446349]; BLMH (BioGRID) [PMID 35831314]; BSG (BioGRID) [PMID 34709727]; C1orf198 (BioGRID) [PMID 31536960]; CASP4 (BioGRID) [PMID 35831314]; CDA (BioGRID) [PMID 26344197]; CDK2 (BioGRID) [PMID 21319273]; CFTR (IntAct) [PMID 36012204]; CLEC4D (BioGRID) [PMID 34709727]; CLIC1 (BioGRID) [PMID 31536960]; CLIC2 (IntAct/BioGRID) [PMID 26186194, 28514442, 33961781]; CLIC5 (IntAct/BioGRID) [PMID 26186194, 28514442, 33961781]; CLIC6 (IntAct/BioGRID) [PMID 26186194, 28514442, 33961781, 35914814]; CLPP (BioGRID) [PMID 31056398]; CMPK1 (BioGRID) [PMID 31536960]; COA7 (BioGRID) [PMID 31536960]; COASY (BioGRID) [PMID 26344197].
CLIC4 interacts with COX4I1 (BioGRID) [PMID 31536960]; COX5A (BioGRID) [PMID 31536960]; CRKL (BioGRID) [PMID 26344197]; CRYZ (BioGRID) [PMID 31536960]; CSK (BioGRID) [PMID 26344197, 35831314]; CTSB (BioGRID) [PMID 31536960]; CTSL (BioGRID) [PMID 34709727]; DAG1 (BioGRID) [PMID 26344197]; DDAH1 (BioGRID) [PMID 31536960]; DDAH2 (BioGRID) [PMID 31536960]; DDB1 (BioGRID) [PMID 26344197]; DNAJC17 (BioGRID) [PMID 35831314]; DNAJC9 (BioGRID) [PMID 26344197]; DNM1 (HPRD) [PMID 11563969]; E2F4 (BioGRID) [PMID 35253629]; EGFR (IntAct/BioGRID) [PMID 34591612]; ENO1 (BioGRID) [PMID 31536960]; ERCC6 (BioGRID) [PMID 31722399]; ESR2 (BioGRID) [PMID 29509190]; ETHE1 (BioGRID) [PMID 31536960]; EZR (BioGRID) [PMID 26344197]; FDPS (BioGRID) [PMID 26344197]; FXN (BioGRID) [PMID 31536960]; G3BP1 (BioGRID) [PMID 26777405]; GATD3 (BioGRID) [PMID 31536960].
CLIC4 interacts with GCSH (BioGRID) [PMID 31536960]; GLRX5 (BioGRID) [PMID 31536960]; GRHPR (BioGRID) [PMID 31536960]; GSTP1 (BioGRID) [PMID 31536960]; GUK1 (BioGRID) [PMID 31536960]; HADH (BioGRID) [PMID 26344197]; HDHD3 (BioGRID) [PMID 31536960]; HIBCH (BioGRID) [PMID 26344197]; HINT1 (BioGRID) [PMID 31536960]; HINT2 (BioGRID) [PMID 31536960]; HNRNPA1 (BioGRID) [PMID 22939629]; HNRNPH2 (BioGRID) [PMID 26344197]; HSP90AB1 (IntAct/BioGRID) [PMID 21988832]; HSPA1A (BioGRID) [PMID 32687490]; HSPA1B (BioGRID) [PMID 32687490]; HSPA7 (BioGRID) [PMID 32687490]; HSPA8 (BioGRID) [PMID 32687490]; ICAM1 (IntAct/BioGRID) [PMID 28514442]; IDH2 (BioGRID) [PMID 31536960]; LACTB2 (BioGRID) [PMID 31536960]; LAP3 (BioGRID) [PMID 31536960]; LRRK2 (IntAct) [PMID 31046837]; LSM3 (BioGRID) [PMID 26344197]; MAPT (IntAct) [PMID 26402096]; MCC (IntAct) [PMID 17353931].
CLIC4 interacts with MPST (BioGRID) [PMID 31536960]; MTPN (BioGRID) [PMID 31536960]; MYC (BioGRID) [PMID 29467282, 36424410]; NADK2 (BioGRID) [PMID 35831314]; NDRG1 (BioGRID) [PMID 26344197]; NDUFAB1 (BioGRID) [PMID 31536960]; NENF (BioGRID) [PMID 31536960]; NOS2 (BioGRID) [PMID 31536960]; NTRK1 (BioGRID) [PMID 25921289]; P4HB (BioGRID) [PMID 26344197]; PARK7 (BioGRID) [PMID 31536960]; PARP1 (BioGRID) [PMID 35013556]; PDCD6 (BioGRID) [PMID 26344197]; PDP1 (BioGRID) [PMID 31536960]; PGLS (BioGRID) [PMID 31536960]; PMPCA (BioGRID) [PMID 31536960]; PRDX2 (BioGRID) [PMID 31536960]; PRDX6 (BioGRID) [PMID 31536960]; PRKN (BioGRID) [PMID 35256949]; PRNP (IntAct/BioGRID) [PMID 29791485]; PSMA1 (BioGRID) [PMID 26344197]; PSMA2 (BioGRID) [PMID 26344197]; PSMA3 (BioGRID) [PMID 26344197]; PSMA5 (BioGRID) [PMID 26344197]; PSMB1 (BioGRID) [PMID 26344197].
CLIC4 interacts with PSMB4 (BioGRID) [PMID 26344197]; PSMB7 (BioGRID) [PMID 26344197]; PYM1 (BioGRID) [PMID 35831314]; RAB11A (BioGRID) [PMID 37232246]; RAB25 (BioGRID) [PMID 37232246]; RAB4A (BioGRID) [PMID 37232246]; RABIF (BioGRID) [PMID 26344197]; REL (IntAct/BioGRID) [PMID 21988832]; SAR1B (BioGRID) [PMID 35271311]; SEPHS1 (BioGRID) [PMID 26344197]; SHC1 (BioGRID) [PMID 26344197]; SNCA (BioGRID) [PMID 36634849]; SOD1 (BioGRID) [PMID 31536960]; SPR (BioGRID) [PMID 31536960]; SPRTN (BioGRID) [PMID 23042605]; ST13 (BioGRID) [PMID 26344197]; SUGT1 (BioGRID) [PMID 26344197]; SUPV3L1 (BioGRID) [PMID 35831314]; TAGLN2 (BioGRID) [PMID 26344197]; TAGLN3 (BioGRID) [PMID 26344197]; TBCA (BioGRID) [PMID 31536960]; TPD52 (BioGRID) [PMID 26344197]; TPI1 (BioGRID) [PMID 31536960]; TPRN (IntAct/BioGRID) [PMID 26186194, 28514442, 32296183, 33961781]; TRIM25 (BioGRID) [PMID 29117863].
CLIC4 interacts with TRIM67 (BioGRID) [PMID 36215168]; TSFM (BioGRID) [PMID 35831314]; TUBA4A (HPRD) [PMID 11563969]; UBA2 (BioGRID) [PMID 26344197]; UCHL1 (BioGRID) [PMID 31536960]; VCP (BioGRID) [PMID 29540532]; YWHAE (BioGRID) [PMID 22761775]; YWHAZ (HPRD) [PMID 11563969]; ZRANB1 (BioGRID) [PMID 35944360].